Organism: Candida tropicalis MYA-3404
Source: Gene Ontology annotations
Aspect: molecular function
Evidence codes: IEA electronic annotation

Genes annotated directly (1):
- SUL2 (sulfate permease): enables, IEA

GO term: secondary active sulfate transmembrane transporter activity
Enables the secondary active transfer of sulfate from one side of a membrane to the other. Secondary active transport is the transfer of a solute across a membrane, up its concentration gradient. The transporter binds the solute and undergoes a series of conformational changes. Transport works equally well in either direction and is driven by a chemiosmotic source of energy. Secondary active transporters include symporters and antiporters.
Identifier: GO:0008271
Synonyms: secondary active sulphate transmembrane transporter activity; sulphate porter activity
Parent terms: is a sulfate transmembrane transporter activity; is a secondary active transmembrane transporter activity
